GO term: cellular response to calcium ion
Species: Homo sapiens
Database: Gene Ontology annotations
Description: Any process that results in a change in state or activity of a cell (in terms of movement, secretion, enzyme production, gene expression, etc.) as a result of a calcium ion stimulus.
Identifier: GO:0071277
Synonyms: cellular response to Ca2+ ion
Parent terms: is a response to calcium ion; is a cellular response to metal ion
Aspect: biological process
Evidence codes: IBA biological aspect of ancestor; IDA direct assay; IEA electronic annotation; IEP expression pattern; IMP mutant phenotype; ISS sequence or structural similarity; TAS traceable author statement

Genes annotated directly (40):
- ACER1 (alkaline ceramidase 1): involved in, IDA PMID:17713573
- ADD1 (adducin 1): involved in, IDA PMID:25978380
- ADGRV1 (adhesion G protein-coupled receptor V1): acts upstream of or within, ISS | involved in, IBA
- AKR1C3 (aldo-keto reductase family 1 member C3): involved in, IDA PMID:22170488
- ALOX15 (arachidonate 15-lipoxygenase): involved in, IDA PMID:17052953
- ALOX5AP (arachidonate 5-lipoxygenase activating protein): involved in, IDA PMID:2300173
- ASPH (aspartate beta-hydroxylase): involved in, IDA PMID:21062895
- BRAF (B-Raf proto-oncogene, serine/threonine kinase): involved in, IDA PMID:18567582
- CAMK2D (calcium/calmodulin dependent protein kinase II delta): involved in, TAS PMID:23283722
- CARF (calcium responsive transcription factor): involved in, IDA PMID:11832226; IDA PMID:22174809
- CHP2 (calcineurin like EF-hand protein 2): involved in, IDA PMID:18815128
- CLIC4 (CLIC family member 4): involved in, IMP PMID:17636002
- CPNE1 (copine 1): involved in, IMP PMID:14674885; IBA
- CPNE2 (copine 2): involved in, IBA; IEA
- CPNE3 (copine 3): involved in, IDA PMID:20010870; IDA PMID:21087455; IBA; IEA
- CPNE7 (copine 7): involved in, IDA PMID:21087455; IBA
- ECT2 (epithelial cell transforming 2): involved in, IDA PMID:15254234
- GUCA1C (guanylate cyclase activator 1C): involved in, IMP PMID:35328663
- HPCA (hippocalcin): involved in, IMP PMID:28398555
- IQGAP1 (IQ motif containing GTPase activating protein 1): involved in, IDA PMID:18567582
- ITPKA (inositol-trisphosphate 3-kinase A): involved in, IDA PMID:12747803; IEA
- ITPKB (inositol-trisphosphate 3-kinase B): involved in, IDA PMID:12747803; IDA PMID:1654894; IEA
- ITPKC (inositol-trisphosphate 3-kinase C): involved in, IDA PMID:12747803; IEA
- KCNH1 (potassium voltage-gated channel subfamily H member 1): involved in, IMP PMID:27005320; IMP PMID:27325704
- LCE1D (late cornified envelope 1D): acts upstream of or within, IDA PMID:11698679
- LGMN (legumain): involved in, IDA (occurs in nucleus; happens during regulation of DNA-templated transcription) PMID:21237226
- MEF2A (myocyte enhancer factor 2A): involved in, IDA PMID:16484498
- MICU1 (mitochondrial calcium uptake 1): involved in, IDA (part of calcium import into the mitochondrion) PMID:32494073
- MICU2 (mitochondrial calcium uptake 2): involved in, IDA (part of calcium import into the mitochondrion) PMID:32494073; IEA
- MICU3 (mitochondrial calcium uptake 3): involved in, IDA (part of calcium import into the mitochondrion) PMID:29725115; IEA
- PLCG2 (phospholipase C gamma 2): involved in, IMP (occurs in B cell) PMID:11606584
- PRKAA1 (protein kinase AMP-activated catalytic subunit alpha 1): involved in, ISS (occurs in axon; occurs in hippocampal neuron; occurs in dendrite; occurs in hippocampal neuron; occurs in neuronal cell body); IEA
- PRKAA2 (protein kinase AMP-activated catalytic subunit alpha 2): involved in, ISS (occurs in axon; occurs in hippocampal neuron; occurs in dendrite; occurs in hippocampal neuron; occurs in neuronal cell body); IEA
- RASA4 (RAS p21 protein activator 4): involved in, IMP PMID:16009725; IEA
- RASGRP2 (RAS guanyl releasing protein 2): involved in, IDA PMID:24958846
- SCN5A (sodium voltage-gated channel alpha subunit 5): involved in, IDA PMID:19074138
- SLC25A24 (solute carrier family 25 member 24): involved in, IMP PMID:22015608
- SMPD1 (sphingomyelin phosphodiesterase 1): involved in, IDA PMID:20530211
- TRPM2 (transient receptor potential cation channel subfamily M member 2): involved in, IMP PMID:19171771
- WNT5A (Wnt family member 5A): involved in, IEP PMID:18703641

Genes annotated directly: involved in, IEA (9):
- CACYBP (calcyclin binding protein)
- EDN1 (endothelin 1)
- EEF2K (eukaryotic elongation factor 2 kinase)
- ENDOG (endonuclease G)
- INHBB (inhibin subunit beta B)
- KCNB1 (potassium voltage-gated channel subfamily B member 1)
- RASA4B (RAS p21 protein activator 4B)
- RASAL1 (RAS protein activator like 1)
- TUBA1A (tubulin alpha 1a)

Genes annotated directly: involved in, IBA (5):
- CPNE4 (copine 4)
- CPNE5 (copine 5)
- CPNE6 (copine 6)
- CPNE8 (copine 8)
- CPNE9 (copine family member 9)

Genes annotated directly: involved in, ISS (10):
GUCA1A, RYR1, RYR3, NRXN1, NLGN1, ADCY1, GUCA1B, ADCY8, MEF2C, DPEP1

Genes annotated directly: involved in, ISS; IEA (7):
CAPN3, CRHBP, MCOLN1, NEUROD2, PKD2, PPIF, SYT1
